Organism: Homo sapiens
Source: ChEA3 tissue library, cervix
Content: genes co-expressed with the factor in samples of this tissue

Co-expressed genes (300):
CDX2 ADAMTS8 HS6ST3 RERGL CHST8 DAB1 CSRP2 ACTG1P18 CRIP3 HMX2 SPINK6 C1orf198 PALM2AKAP2 MYL1 ADRA2A EN1 IGSF10 HSPA8P4 MARCHF11 RP11-287J9.1 PCDHAC2 PLCZ1 SPINK13 CCDC3 S100A3
TUBAP4 LYPD6B ZKSCAN7P1 RPS15AP9 CTA-326K9.1 RP11-92C4.4 SLC35F3 BUD31P2 BANF1P5 NEU4 OR4F17 OR6M3P CTBP2P6 PDE1C AC114755.4 RP5-874C20.7 KCNH1 ANOS1 TUB COX5BP1 SLAIN1 GPR139 TPM1 COL4A3 BSCL2
RP11-568K15.2 FRAS1 CCND3 GLIS1 MTCYBP5 PRR32 LCN10 GGT4P RP3-435K13.1 CRLF1 TNFRSF19 RP11-359P18.6 ACKR3 HMX3 AMMECR1LP1 TRIM16L RP5-837J1.1 RP11-27I1.6 FTLP15 ACTC1 COPZ2 RP11-527L4.9 GSTM1 GABRQ RP5-874C20.6
PSAT1P2 RP11-71C5.2 C6 TRAJ32 FABP5P4 RP11-15J10.1 LRP11 TRIM16 MYH7 SLCO1B1 RPL17P46 CCDC185 FOXQ1 CHCHD3P1 TBX15 SLCO2A1 NKX3-2 COL4A4 RAET1G AKR1C2 ZNF859P NMB GLI2 CTC-295J13.3 STMN3
SMYD1 RP11-585F1.6 KLHDC9 FCF1P4 PCLO RP11-603J24.9 MYH1 ARMCX2 RHBDL3 MYL4 TTC4P1 PNMA2 RP11-204M4.1 C5orf46 LRRC15 NAT14 RP4-682E18.1 MRAP2 CYCSP5 RP11-113A11.3 RPL31P2 RP11-309L24.6 RP11-726G23.12 HTRA3 CYCSP42
HLA-DPA3 RP11-249C24.12 SH3BP4 RP13-24G8.2 MTCYBP12 CYCSP27 FAM133A ADAMTS3 GDF10 B4GALNT1 PRXL2B PITX2 FEZF1 RP3-406A7.1 RP11-652G5.2 FADS2 LHX9 SLC16A9 RP11-599B13.6 SLC25A15P4 FLNA PPIC CNR1 PDX1 RP11-432M8.15
GU182360.3 FMN2 TGFB1I1 ATP5F1BP1 RP11-577N1.2 HSPB3 AKR1C7P ZNF488 PHB1P4 CDH2 PAPPA2 STMN4 RP11-305L7.5 ATP9A NPAP1P6 SPMAP2 RP11-1G11.2 CTD-2138O14.1 RPS4XP10 MYL3 PROC RP11-34H11.6 RP1-290F12.3 ERG28 ATXN10
TMEM59L RP11-116K4.1 LINC00328-2P TAS2R8 B3GNT9 RP11-214K3.5 TMEFF2 GS1-115G20.2 TPGS2 CLDN2 FBXO32 KIR3DP1 ALDH3A2 ROBO2 HTR2C PHC1P1 DYNLL1P3 RP11-147K6.2 ST8SIA3 RP11-8J9.5 P3H3 ALDH3A1 PAX4 CTD-2194F4.2 MTCYBP14
ALK BBS9 SOHLH1 FSTL4 RP11-321E2.2 RPS27P16 NECTIN3 CAB39P1 GLI3 GSTM4 BX842568.4 STAC2 F8A3 FABP7P2 SSX4 SSX4B EPHX1 MTCYBP19 OR7E36P SV2A OLIG3 COX20P2 CRYBA2 MEIS3P1 TM6SF2
TMEM74 FAM13C RSPO3 DTYMK PEG10 CELSR3 EPHA3 JPH2 TYRP1 SRF RPL35AP30 NXPH2 AC074338.4 GCNT1P5 RP11-17P16.2 MFAP2 ZFP69 RNF150 RP11-804H8.5 ITGA7 RP11-329A14.2 RP11-43P8.2 PHETA2 RAI14 PRKAR1AP1
PIK3R3 AQP1 SMDT1 GRIK2 FKBP9 GABRG2 UNC5D PIWIL4 SH3BP5 ITGA11 KCNIP3 RP11-543E8.2 NPNT KRT86 H1-1 GNAZ PLA2R1 BP-2171C21.5 NELL2 SLCO3A1 NRSN2 RP11-178C3.7 STAC RP11-341D18.5 ABCC6P2
RPS3P1 GRM8 FADS1 BHLHA15 NKAIN3 ZC4H2 AC124312.1 NARS1P2 SASH1 RP11-482L11.1 B4GALT1 GREM2 ZNF503 ARPC4 PSMG1 SRI RP11-476J6.1 DRC11 DBNDD2 TRABD2B CDIPT WFDC1 PLAGL1 RP11-686D22.10 COX5BP2

Transcription factor: NPAS4 (neuronal PAS domain protein 4)
